Gene list: 18006806-TableS3
Species: Homo sapiens
Database: Harmonizome dataset GeneSigDB Published Gene Signatures
Study: PMID:18006806
Link: http://genesigdb.org/genesigdb/signaturedetail.jsp?signatureId=18006806-TableS3
Set type: PubMedID
Association: gene-PubMedID associations by PubMedID of publication reporting gene signature
Measurement: association by data aggregation

Genes (14):
- ACKR1 (atypical chemokine receptor 1 (Duffy blood group))
- CTSG (cathepsin G)
- CXCL12 (C-X-C motif chemokine ligand 12)
- EPHB6 (EPH receptor B6)
- FST (follistatin)
- ITGB2 (integrin subunit beta 2)
- KRT17 (keratin 17)
- NCKAP1L (NCK associated protein 1 like)
- PRKG1 (protein kinase cGMP-dependent 1)
- PTGER3 (prostaglandin E receptor 3)
- RLN1 (relaxin 1)
- SNCA (synuclein alpha)
- SOCS2 (suppressor of cytokine signaling 2)
- WNT2 (Wnt family member 2)
